# layer 4 of PCx

Organism: Mus musculus
Source: Enrichr library Allen Brain Atlas
Set type: genes expressed above or below the brain average in a brain structure
Resource: http://www.brain-map.org/

Up-regulated or higher (301):
Adrb1, Dlg1, Abtb1, Klk5, Tnrc18, Rnf214, Ctu1, Ppm1l, Prag1, Arhgef25, KIAA1549L, Arnt, Zfp830, Dennd5b, Tcof1, Fancg, Dhrs9, Katnal1, Tspan14, Unc13a, Hao2, Pitpnm2, Arl5c, Acap1, Cpa5,
CLEC18B, Stub1, Bloc1s1, Acvr1c, Pdzrn3, Nqo1, Psmg3, Ly6e, Ddx19a, Nlk, Ptn, Rab6a, Tmem14a, Smtnl1, Ptpn11, Nfatc4, Spag5, Cebpd, Cyrib, Snrnp35, Cdc26, Jdp2, Polr3h, Ccnt1, Dact2,
Sinhcaf, Magi3, Ros1, Dlgap3, Tlnrd1, Extl1, Fpgt, Tspan11, Ppp1r37, Tbc1d30, Fbxo41, Atoh8, Tmem215, Insm2, Myo9b, Ap4s1, Arl15, Ptgfrn, Hoxa3, Ssr4, Hdac7, Efhd2, Afap1l1, Usp49, Cacng2,
Zfp697, Mical2, A2ml1, Gsc2, LOC100129361, Efna5, Dhrs3, R3hdm1, Mical1, Abhd14a, Tmem132d, Soat2, Mettl3, Rpap3, Agmat, Rgs4, Tent2, Serp2, Pak1, Tmem86a, Nectin3, Kcnb1, Yy1, Ppp1r3f, Dctn6,
KIAA1715, Rxylt1, Usp10, Cables1, Sart3, Mtus2, Zbed3, Prrg3, Atp1a1, Tspan17, Gipc1, Akirin1, Gsg1l, Tmem167, Mast3, Ferry3, Fadd, Hrh2, Dpp10, Per1, Setd2, Lasp1, Snai1, Rragd, Dym,
Lrwd1, Prickle1, E2f3, Kcnh5, Mylk3, Ykt6, Cry2, Brsk1, Mras, Hecw2, Gpr158, Foxa3, Cdh12, Ammecr1l, Acrv1, Vps26c, Crybb1, Sytl2, Vasn, Utp25, Egln1, Eya4, Hes5, Lingo2, Slpi,
Igsf5, Rhbdf1, Gcc1, Adamts9, Col19a1, Uts2r, Rnf146, Zbtb45, Hdhd5, Prex1, Septin8, Chrnd, Kcnq5, Kcnh7, Lrrc4, KIAA1244, Nos3, Myo1b, Pcdhb4, Hpgds, Coch, Dnajc21, Rassf3, Top2b, Ypel3,
Dcbld2, Ttc7, Raph1, Midn, Nol4, Slc13a1, Gca, Rasgrf2, Dpep3, Krt77, Hddc3, Ttll11, Blnk, Slamf6, Drp2, Safb, Cux2, Or52h1, Brd7, Ulbp1, Snw1, Golga7b, Ccng1, Stard8, Hoxd12,
Slc9a5, CXORF56, Mfap5, Acsm3, Pik3r5, Pitx3, Tnnt3, Zdhhc8, Arpp19, Slc4a11, Pla2g2e, Qtman, Eed, Enpp2, Spats2l, Ccdc86, Ppid, Wnt9a, Rasal2, Wnt10a, KIAA0101, Pir, Cd72, Ccdc18, Myo18a,
Rorb, Herc3, Zmynd15, Dcaf5, Cchcr1, Dnase2b, Abl1, Pdp1, OR1I1, Mapk4, C17ORF96, Dnase1l1, Pak5, Exoc8, Zfp281, Tnfrsf11a, Abcd2, Efnb1, Creb3l4, Nexn, Gba2, Dhrs7c, Serpinc1, Dpp8, Ptrh1,
Chrm3, Cntn3, Pknox2, Aurka, Lsm6, Efna1, Foxo3, Fgf8, Camta2, Tsga10ip, Arhgap32, Gtf2h4, Thbs4, Bmf, Susd3, Synpo2l, Rpp25, Itgav, Cav2, Trak2, Helz, Alg6, C7ORF25, Ndfip2, Sntg1,
Padi3, Plekha4, Lrrc57, Slc30a4, Wee1, Vps8, Slc9a9, Jsrp1, Mpig6b, Anxa11, Wwc2, Pou5f2, Neto2, Bmp1, Hs6st3, Ca5a, Hoxc12, Ccdc92, Susd4, Nectin2, Pde8b, Stx1a, Grpr, Extl3, Dpp3,
C17ORF59

Down-regulated or lower (300):
Mvk, Slc8a3, Gpr139, Aspa, Ryr3, Pik3r3, S100pbp, Akna, Cryab, Ehd4, Slc36a4, Slc10a4, Gtf2ird1, Abhd4, Atic, Gatm, Plekhb2, Limk2, Nfyc, Exosc3, Tmem205, Il22ra1, Slco3a1, Me1, Qki,
Masp2, Baiap3, N4bp2, Bcat1, Uso1, Ampd3, Atoh1, Daam2, Gjc3, Adamts2, Zng1, Endod1, Elof1, Atf3, Tacr3, Csrp1, Pak2, Jund, Sema6d, Tppp3, Tmem184b, Rfk, Plekhh1, Slc33a1, Cyp51,
Jup, Slc5a3, Rps24, Fads1, Ndrg1, Pbx3, Hmga1, Kcnh8, Tmub1, Gfra1, Rnf13, Coq7, Tmem163, Rftn1, Calb2, Sc5d, Hs6st2, Apeh, Samhd1, Slc6a9, Cmtm5, Pgm1, Ublcp1, Cbx5, Necab2,
Ccdc77, Suv39h2, Kctd9, Galnt17, Mag, Snx22, Gfus, Zbtb20, Htr1b, Jarid2, Gpx3, Pcsk6, Dpysl5, Vat1, Galk1, Timp1, Ret, Kcnj13, Mettl21a, Ciao1, Clic4, Shisal1, Lrp1b, Nrsn2, Ehd2,
Hopx, Txnip, Fzd8, Jkamp, Cacng5, Glo1, Snx20, Mobp, Ythdf2, Evi2a, Lhfpl3, Dbi, Gprc5b, Fa2h, Fstl1, Htr2c, Axin1, Il17rb, Mafk, Radil, Cds2, Ahcyl2, Qdpr, Jmjd8, Aldh1l1,
Drd2, Entpd2, Scg2, Glp1r, S100a16, Ddc, Pofut2, Dpysl3, Adcy5, Fnta, Npc1, Tyr, Elmo1, Wsb1, Isoc1, Slc6a4, Tmem106c, Sox11, Dgat1, Get1, CYP2J2, Aqp4, Fgfr1, Tspan2, Sema4g,
Glud1, Slc17a6, Arrdc3, Avil, Gemin4, Ncam1, Prr18, Rcbtb2, Nbas, Th, Abat, Lrrc8a, Fbxl4, Pdlim2, Scarb1, Gfap, Elmo3, Ephb1, Gmps, Grb10, Vsx2, Trabd, Gpr137, Atp13a4, Gpr37,
Polr2m, Lrsam1, Zcchc12, Gch1, Prmt2, Cd81, Pknox1, Ca2, Gsn, Atp5pf, Sema6a, Bcan, Scand1, Galr1, Cachd1, Sla, Maged2, Polr3e, Pcbp3, Mc4r, Cdkn2c, Inpp4b, Insig1, Akap8, Tmx1,
Glra2, Dll1, Adam28, Lpar1, Gpr171, Tube1, Ece2, Chst2, Abcd4, Slc6a11, Gng11, Rbm4, Ebf3, Vat1l, Cldn11, Cdk18, Gltp, Sparc, Tmem176a, Ngb, Itih3, Zfp423, Nrg4, Msl1, Stx16,
Pmp22, Slc34a1, C15ORF26, Fhl1, Lhx5, Ache, Nit2, Or6s1, Tbc1d4, Sdc4, Lgals8, Selenop, Galnt1, Xbp1, Lrig1, Mtss1, Pla2g4c, Bpifa1, Tubb4a, Igf2, RNASET2, Mylk, Nts, Pik3c2b, Sema5a,
Ubd, Os9, Thsd7b, Oprm1, Igdcc4, Tbkbp1, C1ql2, Sms, Arhgef10, Bambi, Arhgap36, Pld2, S100b, Mep1b, Dlk1, Ppp2r2b, Slc38a4, Tmem63a, Atp11a, Ccdc106, Cmtm8, Eml6, Bcs1l, Wscd1, Mog,
Tpra1, Slc38a1, Prr5l, Gphn, Plod1, Rasgrp3, Carhsp1, Amigo2, Hand1, Aarsd1, Cdh24, Cyp27a1, Clic6, Pacs2, Sebox, Stat3, Dcn, Slc4a2, Rec8, Mbp, Tulp4, SERPINB1, Mpnd, Gpr101, Prkn
